GO term: trans-Golgi network membrane organization
Species: Homo sapiens
Database: Gene Ontology annotations
Description: A process which results in the assembly, arrangement of constituent parts, or disassembly of a trans-Golgi network membrane.
Identifier: GO:0098629
Parent terms: is a membrane organization
Aspect: biological process
Evidence codes: IMP mutant phenotype

Genes annotated directly (2):
- ATP2C1 (ATPase secretory pathway Ca2+ transporting 1): involved in, IMP PMID:20439740
- AZIN2 (antizyme inhibitor 2): involved in, IMP PMID:20188728
